positive regulation of viral transcription
Bos taurus, Gene Ontology annotations

Any process that activates or increases the frequency, rate or extent of viral transcription.

Identifier: GO:0050434
Synonyms: up regulation of viral transcription; up-regulation of viral transcription; upregulation of viral transcription
Parent terms: is a regulation of viral transcription; is a positive regulation of viral process
Regulates: positively regulates viral transcription
Aspect: biological process
Evidence codes: IEA electronic annotation

Genes annotated directly (2):
- DHX9 (DExH-box helicase 9): involved in, IEA
- RSF1 (remodeling and spacing factor 1): involved in, IEA
